Organism: Homo sapiens
Source: Harmonizome dataset GO Biological Process Annotations 2015
Set type: biological process

Genes (13):
AVP AVPR1A CALCA EIF2AK3 FIG4 GLRA1 HCRT IFNG KLK8 MTMR2 NPY2R PTEN TNFRSF21

Set: negative regulation of neurological system process
Any process that stops, prevents, or reduces the frequency, rate or extent of a neurophysiological process. (Gene Ontology, GO_0031645)
Link: http://amigo.geneontology.org/amigo/term/GO:0031645
